GO term: diacylglycerol-dependent serine/threonine kinase activity
Species: Mus musculus
Database: Gene Ontology annotations
Description: Catalysis of the reaction: ATP + a protein = ADP + a phosphoprotein. This reaction requires diacylglycerol.
Identifier: GO:0004697
Synonyms: diacylglycerol-activated phospholipid-dependent PKC activity; diacylglycerol-activated phospholipid-dependent protein kinase C activity; PKC activity
Parent terms: is a protein serine/threonine kinase activity
Child terms with annotated genes: calcium,diacylglycerol-dependent serine/threonine kinase activity (6); diacylglycerol-dependent, calcium-independent serine/threonine kinase activity (5)
Aspect: molecular function
Evidence codes: IDA direct assay; IEA electronic annotation; ISO sequence orthology

Genes annotated directly (4):
- Prkca (protein kinase C, alpha): enables, IDA PMID:12618484; IDA PMID:12970181; IDA PMID:23099255; IEA; 1 more
- Prkcb (protein kinase C, beta): enables, IDA PMID:12618484; IDA PMID:15545601; IEA; ISO
- Prkcq (protein kinase C, theta): enables, IDA PMID:12618484; IEA; ISO
- Smg1 (SMG1 nonsense mediated mRNA decay associated PI3K related kinase): enables, ISO

Genes annotated directly: enables, IEA; ISO (6):
- Prkcd (protein kinase C, delta)
- Pkn1 (protein kinase N1)
- Prkd1 (protein kinase D1)
- Prkci (protein kinase C, iota)
- Prkcz (protein kinase C, zeta)
- Dgkq (diacylglycerol kinase, theta)

Genes annotated directly: enables, IEA (7):
- Prkd3 (protein kinase D3)
- Prkch (protein kinase C, eta)
- Prkce (protein kinase C, epsilon)
- Prkcg (protein kinase C, gamma)
- Pkn3 (protein kinase N3)
- Prkd2 (protein kinase D2)
- Pkn2 (protein kinase N2)
